Gene list: GOBP_MESENCHYMAL_CELL_DIFFERENTIATION
Species: Mus musculus
Database: MSigDB 2026.2.Mm, GO biological process
Description: mesenchymal cell differentiation
Exact source: GO:0048762

Members (247):
Acvr1, Adam15, Adam8, Adipor1, Ager, Agt, Akna, Aldh1a2, Alx1, Amer1, Ankrd11, Aplf, Arb2a, Axin2, Bambi, Bcl2, Bcl9l, Bmp2, Bmp4, Bmp7, Bmpr1a, Cdc42, Cdh2, Cfl1, Chrd,
Cited2, Col1a1, Coro1c, Crb2, Ctnnb1, Cul5, Cul7, Cyp26a1, Cyp26c1, Dab2, Dab2ip, Dact3, Ddx17, Ddx5, Dicer1, Dlg5, Dsg2, Edn1, Edn3, Ednra, Ednrb, Efna1, Efnb1, Ell3, Emp2,
Eng, Eomes, Epb41l5, Epha3, Epha4, Erbb4, Ext1, Ezh2, Fam83d, Fbxl17, Fbxo11, Fermt2, Fgf10, Fgf15, Fgf8, Fgfr1, Fgfr2, Flna, Fn1, Folr1, Foxa1, Foxa2, Foxc1, Foxc2, Foxm1,
Frzb, Fuz, Gata3, Gata5, Gbx2, Gcnt2, Gdnf, Gfap, Gja1, Glipr2, Grem1, Gsc, Gsk3b, Hand2, Has2, Hdac2, Hes1, Hey1, Hey2, Heyl, Hif1a, Hmga2, Hnrnpab, Hpn, Htr2b,
Il17rd, Il1b, Il6, Isl1, Jag1, Kat8, Kbtbd8, Kdm1a, Kitl, Klhl12, Lama5, Ldlrad4, Lef1, Loxl2, Loxl3, Lrg1, Lrp6, Mad2l2, Mapk1, Mapk3, Mark1, Mcrip1, Mdk, Mef2c, Mir452,
Msx1, Msx2, Mtor, Myocd, Ncam1, Nfatc1, Nkx2-1, Nog, Nolc1, Notch1, Notch4, Nrp1, Nrp2, Nrtn, Olfm1, Osr1, Otud5, Ovol2, Pawr, Pax2, Pax3, Pax6, Pdcd4, Pdcd6, Pdpn,
Pef1, Phactr4, Phox2b, Pitx2, Plaur, Pofut2, Polr1b, Ppp2ca, Ppp3r1, Pten, Ptk2, Qki, Radil, Ranbp3l, Rbpj, Rbx1, Rdh10, Ret, Rflnb, Rgcc, Rnf7, Rock1, Rock2, Rtn4, Scrib,
Sdcbp, Sdhaf2, Sema3a, Sema3c, Sema3d, Sema3f, Sfrp1, Sfrp2, Shh, Six1, Six2, Slc39a10, Slc39a6, Smad2, Smad3, Smad4, Smad7, Smo, Snai1, Snai2, Sox10, Sox8, Sox9, Sp6, Spred1,
Spred2, Spred3, Spry1, Spry2, Spsb3, Stat1, Tapt1, Tasor, Tbx1, Tbx20, Tbx3, Tcf21, Tcf7l2, Tcof1, Tfap2a, Tgfb1, Tgfb1i1, Tgfb2, Tgfb3, Tgfbr1, Tgfbr2, Tgfbr3, Tgfbr3l, Tiam1, Timp3,
Tmem100, Trim28, Trim62, Trip10, Tsc2, Twist1, Usf3, Vangl2, Vasn, Vegfa, Wnt10a, Wnt11, Wnt16, Wnt2, Wnt4, Wnt5a, Wwtr1, Zdhhc7, Zeb2, Zfp64, Zfp703, Zfp750
